Regulator: AW146020
Species: Mus musculus
Database: RegNetwork

Targets (3):
- Mybl2 (Myb proto-oncogene like 2)
- Ncoa3 (nuclear receptor coactivator 3)
- Nfe2 (nuclear factor, erythroid derived 2)
